# X-linked cone dysfunction syndrome with myopia

Organism: Homo sapiens
Source: Orphanet rare diseases and associated genes

X-linked cone dysfunction syndrome with myopia is characterised by moderate to high myopia associated with astigmatism and deuteranopia. Less than 10 families have been described so far. Transmission is X-linked recessive and the locus has been mapped to Xq28.

Associated genes (2):
- OPN1LW (opsin 1, long wave sensitive): candidate gene tested, (not yet assessed) PMID:23322568
- OPN1MW (opsin 1, medium wave sensitive): candidate gene tested, (not yet assessed) PMID:23322568

Identifier: ORPHA:90001
Parent terms: is a Rare isolated non-progressive generalized retinal disorder
